regulation of transcription by galactose
Saccharomyces cerevisiae S288C, Gene Ontology annotations

Any process involving galactose that modulates the frequency, rate or extent or transcription.

Identifier: GO:0000409
Parent terms: is a regulation of DNA-templated transcription
Child terms with annotated genes: positive regulation of transcription by galactose (6); regulation of transcription from RNA polymerase II promoter by galactose (4)
Aspect: biological process
Evidence codes: NAS non-traceable author statement

Genes annotated directly (5):
- CDC34 (SCF E2 ubiquitin-protein ligase catalytic subunit CDC34): involved in, NAS PMID:21323640
- CDC53 (cullin CDC53): involved in, NAS PMID:21323640
- SKP1 (SCF ubiquitin ligase subunit SKP1): involved in, NAS PMID:21323640
- HRT1 (SCF ubiquitin ligase complex subunit HRT1): involved in, NAS PMID:21323640
- DAS1 (SCF ubiquitin ligase complex subunit DAS1): involved in, NAS PMID:21323640

Complexes and other annotated entities (1):
- SCF-Das1 ubiquitin ligase complex: involved in, NAS PMID:21323640

Further genes annotated to more specific terms (7):
GAL1, GAL3, GAL4, GAL80, RAS2, SRB8, SSN8
